microRNA set: fatty acid catabolic process
Species: Homo sapiens
Database: miEAA, miRPathDB GO Biological process mature

microRNAs (4):
- hsa-miR-126-3p
- hsa-miR-155-5p
- hsa-miR-33a-5p
- hsa-miR-378a-3p
